developmental and epileptic encephalopathy 35
Xenopus laevis, Alliance of Genome Resources disease annotations

A developmental and epileptic encephalopathy characterized by seizure onset in the first months of life, absence of normal development and absence of myelination of early neurological structures that has material basis in homozygous or compound heterozygous mutation in the ITPA gene on chromosome 20p13.

Identifier: DOID:0080458
Synonyms: DEE35; early infantile epileptic encephalopathy 35; EIEE35; ITPA-related encephalopathy
Parent terms: is a early infantile epileptic encephalopathy; is a autosomal recessive disease; is a developmental and epileptic encephalopathy
Evidence codes: IEA electronic annotation

Associated genes (2):
- itpa.L (inosine triphosphatase L homeolog): implicated via orthology, IEA based on ITPA (Hsa)
- itpa.S (inosine triphosphatase S homeolog): implicated via orthology, IEA based on ITPA (Hsa)
